Organism: Homo sapiens
Source: Rat Genome Database disease ontology annotations
Evidence codes: IAGP association of genotype and phenotype; IEP expression pattern

Genes annotated directly (2):
- ZNF292 (zinc finger protein 292): IAGP from ClinVar
- ALB (albumin): IEP PMID:23208016

Disease: twin-to-twin transfusion syndrome
A neonatal anemia that is characterized by an increased number of arteriovenous anastomoses deep in the placenta. These capillary connections occur in the cotyledon portion of the placenta. Unidirectional flow can occur in these arteriovenous anastomoses and result in shunting of blood towards one twin and away from the other when the arteriovenous anastomoses are unbalanced.
Identifier: DOID:13576
Synonyms: fetal blood loss from fetal hemorrhage into co-twin; fetal hemorrhage into co-twin; fetal transfusion syndrome; fetofetal transfusion; Fetofetal Transfusions; Fetofetal Transfusion Syndrome
Parent terms: is a neonatal anemia
